LIX1 (Homo sapiens): relations recorded in MSigDB transcription factor motif sets

LIX1 has its expression controlled by GATA1; GATA4; GATA6; HAND1; IRF7; LEF1; MECOM; MEF2A; MEIS1; PAX6; PDX1; PITX2; POU2F1; PRRX2; STAT1; STAT5A; STAT5B; TAL1; TCF3; TCF4; VSX1; ZBTB18.